Organism: Homo sapiens
Source: Harmonizome dataset Reactome Pathways 2014
Set type: pathway

Genes (46):
NUP205, SLC5A4, NUP50, NUP188, NUP160, SLC2A5, G6PC3, HK1, NUP93, NUP98, GCK, HK2, SLC2A4, NUP88, NUP54, SLC5A2, RAE1, TPR, SLC5A1, NUP43, NUP155, G6PC1, SLC5A9, NUP85, NUP133,
SEH1L, SLC2A1, RANBP2, G6PC2, HK3, SLC2A2, SLC5A3, POM121, GCKR, NUP62, SLC37A4, NUP107, NUP35, AAAS, NUP37, NUP210, NUP153, NUP214, NUP58, SLC2A3, NUP42

Gene list: Hexose transport
The directed movement of hexose into, out of or within a cell, or between cells, by means of some agent such as a transporter or pore. Hexoses are any aldoses with a chain of six carbon atoms in the molecule. (Gene Ontology, GO_0008645)
Link: http://www.reactome.org/PathwayBrowser/#/R-HSA-189200
